Organism: Homo sapiens
Source: Harmonizome dataset HMDB Metabolites of Enzymes
Set type: metabolite
Association: protein-metabolite associations by manual literature curation
Measurement: association by literature curation

Genes (39):
- B3GALT5 (beta-1,3-galactosyltransferase 5)
- B3GNT5 (UDP-GlcNAc:betaGal beta-1,3-N-acetylglucosaminyltransferase 5)
- CD1A (CD1a molecule)
- CD1B (CD1b molecule)
- CD1C (CD1c molecule)
- CD1D (CD1d molecule)
- CD1E (CD1e molecule)
- CPTP (ceramide-1-phosphate transfer protein)
- GBA2 (glucosylceramidase beta 2)
- GBGT1 (globoside alpha-1,3-N-acetylgalactosaminyltransferase 1 (FORS blood group))
- GLTP (glycolipid transfer protein)
- GLTPD2 (glycolipid transfer protein domain containing 2)
- GM2A (ganglioside GM2 activator)
- GPAA1 (glycosylphosphatidylinositol anchor attachment 1)
- LBP (lipopolysaccharide binding protein)
- NPC2 (NPC intracellular cholesterol transporter 2)
- PIGA (phosphatidylinositol glycan anchor biosynthesis class A)
- PIGB (phosphatidylinositol glycan anchor biosynthesis class B)
- PIGC (phosphatidylinositol glycan anchor biosynthesis class C)
- PIGF (phosphatidylinositol glycan anchor biosynthesis class F)
- PIGG (phosphatidylinositol glycan anchor biosynthesis class G (EMM blood group))
- PIGH (phosphatidylinositol glycan anchor biosynthesis class H)
- PIGK (phosphatidylinositol glycan anchor biosynthesis class K)
- PIGL (phosphatidylinositol glycan anchor biosynthesis class L)
- PIGM (phosphatidylinositol glycan anchor biosynthesis class M)
- PIGN (phosphatidylinositol glycan anchor biosynthesis class N)
- PIGO (phosphatidylinositol glycan anchor biosynthesis class O)
- PIGP (phosphatidylinositol glycan anchor biosynthesis class P)
- PIGQ (phosphatidylinositol glycan anchor biosynthesis class Q)
- PIGS (phosphatidylinositol glycan anchor biosynthesis class S)
- PIGT (phosphatidylinositol glycan anchor biosynthesis class T)
- PIGU (phosphatidylinositol glycan anchor biosynthesis class U)
- PIGV (phosphatidylinositol glycan anchor biosynthesis class V)
- PIGW (phosphatidylinositol glycan anchor biosynthesis class W)
- PIGX (phosphatidylinositol glycan anchor biosynthesis class X)
- PIGY (phosphatidylinositol glycan anchor biosynthesis class Y)
- PIGZ (phosphatidylinositol glycan anchor biosynthesis class Z (Gwada blood group))
- PLEKHA8 (pleckstrin homology domain containing A8)
- PLEKHA8P1 (pleckstrin homology domain containing A8 pseudogene 1)

Gene set: Ganglioside GD1a (d18:1/12:0)
Link: http://www.hmdb.ca/metabolites/HMDB11792
